autosomal dominant osteopetrosis 1
Mus musculus, Alliance of Genome Resources disease annotations

An osteopetrosis characterized by autosomal dominant inheritance of generalized osteosclerosis that is most pronounced in the cranial vault, absence of increased fractures and has material basis in heterozygous mutation in the LRP5 gene on chromosome 11q13.

Identifier: DOID:0110937
Synonyms: autosomal dominant osteopetrosis type 1; autosomal dominant osteopetrosis, type I; OPTA1
Parent terms: is a autosomal dominant disease; is a osteopetrosis
Evidence codes: IEA electronic annotation

Associated genes (1):
- Lrp5 (low density lipoprotein receptor-related protein 5): implicated via orthology, IEA based on LRP5 (Hsa)
